# Cowden syndrome 7

Organism: Mus musculus
Source: Alliance of Genome Resources disease annotations
Evidence codes: IEA electronic annotation

A Cowden syndrome that has material basis in heterozygous mutation in the SEC23B gene on chromosome 20p11.

Associated genes (1):
- Sec23b (SEC23 homolog B, COPII coat complex component): implicated via orthology, IEA based on SEC23B (Hsa)

Identifier: DOID:0081003
Synonyms: CWS7
Parent terms: is a autosomal dominant disease; is a Cowden syndrome
